Organism: Homo sapiens
Source: HGNC gene groups

Members (16):
MARVELD1 MALL MARVELD2 PLLP MAL MYADML2 SYPL1 MAL2 MYADML SYNPR SYPL2 PLP2 MYADM SYP OCLN MARVELD3

Further genes annotated to more specific terms (12):
- CMTM1
- CMTM5
- SYNGR2 (synaptogyrin 2)
- SYNGR3 (synaptogyrin 3)
- SYNGR4 (synaptogyrin 4)
- CMTM4
- CMTM6
- CMTM8
- CMTM7
- SYNGR1 (synaptogyrin 1)
- CMTM2
- CMTM3

Gene group: MARVEL domain containing
Identifier: HGNC group 1626
Child terms with annotated genes: CKLF like MARVEL transmembrane domain containing (CMTM) (8); Synaptogyrins (SYNGR) (4)
